alpha-galactosidase activity
Canis lupus familiaris, Gene Ontology annotations

Catalysis of the hydrolysis of terminal, non-reducing alpha-D-galactose residues in alpha-D-galactosides, including galactose oligosaccharides, galactomannans and galactolipids.

Identifier: GO:0004557
Synonyms: melibiase activity
Parent terms: is a galactosidase activity
Aspect: molecular function
Evidence codes: IBA biological aspect of ancestor; IEA electronic annotation

Genes annotated directly (3):
- GLA (galactosidase alpha): enables, IEA; IBA
- MYORG (myogenesis regulating glycosidase): enables, IEA
- NAGA (alpha-N-acetylgalactosaminidase): enables, IBA; IEA
